endoplasmic reticulum subcompartment
Canis lupus familiaris, Gene Ontology annotations

A distinct region of the endoplasmic reticulum.

Identifier: GO:0098827
Parent terms: is a organelle subcompartment; part of endoplasmic reticulum
Child terms with annotated genes: endoplasmic reticulum membrane (878); terminal cisterna (2); endoplasmic reticulum tubular network (23)
Aspect: cellular component
Further genes annotated only to more specific terms: 881
Evidence codes: IEA electronic annotation

Genes annotated directly (1):
- ATL1 (atlastin GTPase 1): located in, IEA
